# regulation of cardioblast differentiation

Organism: Homo sapiens
Source: Harmonizome dataset GO Biological Process Annotations 2015
Set type: biological process

Any process that modulates the frequency, rate or extent of cardioblast differentiation, the process in which a relatively unspecialized mesodermal cell acquires the specialized structural and/or functional features of a cardioblast. A cardioblast is a cardiac precursor cell. It is a cell that has been committed to a cardiac fate, but will undergo more cell division rather than terminally differentiating. (Gene Ontology, GO_0051890)

Genes (7):
GATA4 GATA6 NKX2-5 PRICKLE1 TBX5 TGFB2 WNT3A

Link: http://amigo.geneontology.org/amigo/term/GO:0051890
